Organism: Gallus gallus
Source: Gene Ontology annotations
Aspect: molecular function
Evidence codes: IBA biological aspect of ancestor; IEA electronic annotation; ISS sequence or structural similarity

Genes annotated directly (5):
- TECPR1 (tectonin beta-propeller repeat containing 1): enables, IBA; IEA; ISS
- WDR45B (WD repeat domain 45B): enables, IBA; IEA; ISS
- BBS5 (Bardet-Biedl syndrome 5): enables, IBA
- WIPI2 (WD repeat domain, phosphoinositide interacting 2): enables, ISS; IBA; IEA
- ATG2A (autophagy related 2A): enables, IBA

Genes annotated directly: enables, IEA (22):
- NCF4 (neutrophil cytosolic factor 4)
- SNX24 (sorting nexin 24)
- VPS36 (vacuolar protein sorting 36 homolog)
- DAB2IP (DAB2 interacting protein)
- HIP1 (huntingtin interacting protein 1)
- DENND1A (DENN domain containing 1A)
- ZFYVE26 (zinc finger FYVE-type containing 26)
- VPS13B (vacuolar protein sorting 13 homolog B)
- LANCL2 (LanC like 2)
- OBSCN (obscurin, cytoskeletal calmodulin and titin-interacting RhoGEF)
- SNX21 (sorting nexin family member 21)
- SNX13 (sorting nexin 13)
- PLA2G4A (phospholipase A2 group IVA)
- PLCZ1 (phospholipase C zeta 1)
- SNX19 (sorting nexin 19)
- ZFYVE28A (zinc finger FYVE-type containing 28A)
- RUFY4 (RUN and FYVE domain containing 4)
- SNX27 (sorting nexin family member 27)
- PLEKHF1 (pleckstrin homology and FYVE domain containing 1)
- SH3PXD2B (SH3 and PX domains 2B)
- RUBCNL (rubicon like autophagy enhancer)
- RBSN (rabenosyn, RAB effector)

Genes annotated directly: enables, IBA; IEA (5):
ZFYVE19 ZFYVE1 PLEKHA5 SESTD1 SNX4

GO term: phosphatidylinositol-3-phosphate binding
Binding to phosphatidylinositol-3-phosphate, a derivative of phosphatidylinositol in which the inositol ring is phosphorylated at the 3' position.
Identifier: GO:0032266
Synonyms: phosphatidylinositol 3-phosphate binding; PtdIns-3-P binding
Parent terms: is a phosphatidylinositol phosphate binding
